# chronic inflammatory response (GO:0002544)

Organism: Homo sapiens
Source: miEAA, GO Annotations indirect mature

microRNAs (114):
- hsa-let-7a-5p
- hsa-let-7b-5p
- hsa-let-7c-5p
- hsa-let-7d-5p
- hsa-let-7e-5p
- hsa-let-7f-5p
- hsa-let-7g-5p
- hsa-let-7i-5p
- hsa-miR-1-3p
- hsa-miR-1204
- hsa-miR-1205
- hsa-miR-1224-5p
- hsa-miR-1252-3p
- hsa-miR-125a-3p
- hsa-miR-1289
- hsa-miR-132-3p
- hsa-miR-132-5p
- hsa-miR-1321
- hsa-miR-155-5p
- hsa-miR-17-5p
- hsa-miR-182-5p
- hsa-miR-1827
- hsa-miR-190a-3p
- hsa-miR-1910-3p
- hsa-miR-196a-5p
- hsa-miR-198
- hsa-miR-19a-3p
- hsa-miR-19b-3p
- hsa-miR-202-3p
- hsa-miR-20a-5p
- hsa-miR-211-3p
- hsa-miR-2467-3p
- hsa-miR-26b-5p
- hsa-miR-27b-3p
- hsa-miR-297
- hsa-miR-3065-5p
- hsa-miR-30a-3p
- hsa-miR-30a-5p
- hsa-miR-3121-3p
- hsa-miR-3149
- hsa-miR-3163
- hsa-miR-3198
- hsa-miR-320c
- hsa-miR-3529-3p
- hsa-miR-3609
- hsa-miR-3612
- hsa-miR-3665
- hsa-miR-377-5p
- hsa-miR-379-3p
- hsa-miR-380-3p
- hsa-miR-3915
- hsa-miR-410-3p
- hsa-miR-411-3p
- hsa-miR-4252
- hsa-miR-4257
- hsa-miR-4270
- hsa-miR-4276
- hsa-miR-4294
- hsa-miR-4302
- hsa-miR-4309
- hsa-miR-4418
- hsa-miR-4441
- hsa-miR-4450
- hsa-miR-4458
- hsa-miR-4495
- hsa-miR-4500
- hsa-miR-4528
- hsa-miR-4537
- hsa-miR-455-3p
- hsa-miR-4637
- hsa-miR-4655-5p
- hsa-miR-4679
- hsa-miR-4689
- hsa-miR-4701-5p
- hsa-miR-4739
- hsa-miR-4751
- hsa-miR-4756-5p
- hsa-miR-4796-5p
- hsa-miR-487b-3p
- hsa-miR-491-5p
- hsa-miR-5003-5p
- hsa-miR-5004-5p
- hsa-miR-509-3-5p
- hsa-miR-509-5p
- hsa-miR-526b-5p
- hsa-miR-548c-3p
- hsa-miR-567
- hsa-miR-5680
- hsa-miR-588
- hsa-miR-6086
- hsa-miR-648
- hsa-miR-6499-3p
- hsa-miR-650
- hsa-miR-6511a-5p
- hsa-miR-6516-5p
- hsa-miR-657
- hsa-miR-6733-3p
- hsa-miR-675-3p
- hsa-miR-6754-5p
- hsa-miR-6756-5p
- hsa-miR-6766-5p
- hsa-miR-6777-5p
- hsa-miR-6825-5p
- hsa-miR-6857-5p
- hsa-miR-6858-5p
- hsa-miR-6889-5p
- hsa-miR-7-1-3p
- hsa-miR-7-2-3p
- hsa-miR-766-5p
- hsa-miR-8084
- hsa-miR-924
- hsa-miR-92a-2-5p
- hsa-miR-92a-3p
- hsa-miR-98-5p
